Organism: Mus musculus
Source: MSigDB 2026.2.Mm, GO biological process

Members (19):
- Nudt1 (nudix hydrolase 1)
- Entpd7 (ectonucleoside triphosphate diphosphohydrolase 7)
- Enpp4 (ectonucleotide pyrophosphatase/phosphodiesterase 4)
- Ada (adenosine deaminase)
- Upb1 (ureidopropionase, beta)
- Cda (cytidine deaminase)
- Urad (ureidoimidazoline (2-oxo-4-hydroxy-4-carboxy-5) decarboxylase)
- Urah (urate (5-hydroxyiso-) hydrolase)
- Dera (deoxyribose-phosphate aldolase)
- Uox (urate oxidase)
- Gda (guanine deaminase)
- Pnp (purine-nucleoside phosphorylase)
- Adal
- Upp2 (uridine phosphorylase 2)
- Entpd4 (ectonucleoside triphosphate diphosphohydrolase 4)
- Pnp2 (purine-nucleoside phosphorylase 2)
- Upp1 (uridine phosphorylase 1)
- Xdh (xanthine dehydrogenase)
- Dpyd (dihydropyrimidine dehydrogenase)

Set: GOBP_NUCLEOBASE_CONTAINING_SMALL_MOLECULE_CATABOLIC_PROCESS
nucleobase-containing small molecule catabolic process
Exact source: GO:0034656
